Organism: Homo sapiens
Source: Harmonizome dataset DISEASES Text-mining Gene-Disease Association Evidence Scores 2025
Set type: disease
Association: gene-disease associations from automated text-mining of biomedical literature
Measurement: association by text-mining

Genes (390):
RBP3, TNF, ERAP1, CD4, CRP, HLA-B, IL17A, ERAP2, ACE, SAG, IL6, IFNG, IL1B, IL10, CD8A, HLA-DRB1, IL23R, MRAP, NOD2, TNFRSF10A, IL1A, IL2, HLA-A, IFNA1, CXCL8,
CAPN5, CCL2, IFNA2, PRTN3, HLA-DQA1, RCVRN, IL4, IFNA8, IFNA16, IFNA5, IFNA7, IFNA21, IFNA4, IFNA14, IFNA10, IFNA6, IFNA13, IFNA17, TLR4, ICAM1, C1orf141, HLA-C, IL22, CTLA4, ALB,
B2M, HLA-DQB1, TGFB1, IL18, MEFV, IL17F, CFH, CD80, TNFRSF1A, CXCL10, FOXP3, RPE65, ACE2, CD68, CARD9, MPO, NLRP3, HLA-DPB1, LNPEP, TLR2, IL2RA, CSF2, TNFAIP3, IL1RN, TYR,
IL12RB2, HLA-DQA2, CCL5, IL5, CD19, PTPRC, CD28, IL13, KIR3DL2, TYK2, MYD88, IL1R1, FASLG, CFB, MBP, CD86, STAT3, IFNB1, LTA, TGFB2, STAT4, ANTXR2, C3, KIR3DL1, KLRC4,
PTPN22, CD274, MOG, PDCD1, PSMB9, GPT, MMP9, RHO, MVK, JAK1, BRAF, IL6R, IL15, S100A12, NFKB1, ITGAM, SAA1, CCL3, PMEL, SAA2, POMC, TBX21, NCAM1, TLR3, INS,
IL23A, IL17RA, CSF3, SERPINA1, MYOC, CCL4, NELFCD, VCAM1, FCGR3B, CD40, KIF21B, AIRE, IL7, PSTPIP1, MMP3, STAT1, FCGR3A, LTF, LOC102723407, CXCR3, CD40LG, EYS, JAK2, TNFRSF25, UBAC2,
RLBP1, HEYL, UACA, CXCL1, CREG1, AIF1, CCR2, ABCA4, C4A, ACTB, WDR11, FN1, IL9, DYNLT1, HSPD1, RS1, MIF, TNFSF13B, CASP1, DHFR2, CCL20, SELE, CD55, IL18R1, IL33,
IL1R2, LACRT, PTGS2, CA1, ITGAX, BEST1, CDS1, CCR6, CD5, FANCC, CCL11, TLR9, CRYBB1, CCR5, TNFRSF10B, PRF1, IL37, DHFR, SOCS1, PLAT, CFHR2, SRSF6, KLRB1, LACC1, FGF2,
CD27, CCRL2, BCR, PXDN, PXDNL, TJP1, KIR2DL1, PDC, CCR1, CD46, LY96, GAPDH, PSIP1, TRIM21, SELL, ACKR1, ENO1, TOR1B, TIMP1, CD1C, LPIN2, ADA2, IRF8, CXCL9, MTOR,
IL12RB1, JAK3, CD163, RUNX3, RORC, F2, CX3CR1, MMP1, CD69, CD59, IFNL1, NGF, CD52, HLA-E, TNFSF15, C2, IL36RN, IL36R, VASN, TLR7, PGF, CCR7, CD44, OCLN, IL7R,
OPTC, CNTF, CD276, ITGAL, JUN, PTGFR, TMEM134, FCGR2A, TAC1, CA2, GZMB, FLT1, EGR2, CX3CL1, CNGA3, TPO, CFI, LCN2, HP, MMP8, KDR, C5, FBXO22, C4B, TNRC18,
ZMIZ1, TRIM45, CRYGS, GJB6, NLRP1, IL38, TYRP1, SSB, TNFSF11, IRAK1, TLR1, IFNAR1, HLA-G, TMPRSS2, HMGB1, RPGR, CNGB3, S100A9, CXCR4, MMP2, IFIH1, EGF, SOCS3, CXCL12, AKT1,
PECAM1, NFKBIA, ATP12A, ATP4A, FGF7, F3, EDNRA, P3H3, ELANE, ARMS2, TAPBP, TRAF6, CLEC7A, CD2, HLA-DPA1, PLG, IL1RAP, ADAD1, CD1D, CD22, CD200, ANGPT2, IL27, PDE6B, HRH2,
MME, CD74, PFDN5, CXCL13, CD1B, KLRD1, CD1E, TOR1A, GPR25, IL31, H2BC21, GPR35, KIFAP3, TECPR2, IL26, REN, ITGB2, IL17RC, CD1A, NLRC4, INAVA, NLRP12, HSPA4, CISH, CD200R1,
ORM1, HMOX1, FGF5, FGF4, FGF22, SERPING1, FGF16, FGF3, FGF6, FGF20, CXCR5, NPEPPS, BTNL2, CKB, FGF17, FGF9, IL2RB, SDC1, FGF18, NOS2, ACKR2, CKMT2, CKMT1B, SLC4A11, BCL2,
IL3, FGF10, AKR1B1, KRT12, CARD14, CKM, USE1, THBS1, TRAF3IP2, FGF8, ERVW-1, TEK, ORM2, TTR, TLR5

Gene list: Panuveitis
